Organism: Mus musculus
Source: Enrichr library Allen Brain Atlas
Set type: genes expressed above or below the brain average in a brain structure
Resource: http://www.brain-map.org/

Up-regulated or higher (301):
Itgbl1, Clvs2, Ust, Dsp, Kctd12, Rbm22, Btbd9, Telo2, Ifngr2, Vps26c, Golga2, Aqp11, Recql4, C19ORF52, Fat4, Nek1, Sgip1, Zmym4, Smoc2, Kcnq5, Fam162a, Lpl, Ipo11, Tor1a, Socs2,
Pabpc1, Cdh9, Col4a2, Gnao1, Ahcyl2, Sh3gl1, Slc36a2, Cdc42se2, Mgat4c, Mmd2, Ccbe1, Chrd, Arf3, Nvl, Zxdc, Eif4e3, Cd109, Tmem131l, Cidea, Bace2, Tent4b, Gls, Zeb2, Htr4, Akap13,
Shisa6, Epha4, Actr3, Arid1b, Klhl26, Gabra5, Zap70, Phyh, Sipa1l3, Trhde, Mylk3, Dcc, Chst2, Cpne4, Crlf1, Gse1, Rnf128, P2rx7, Cnih2, Cpt1c, Efna3, Lrrn2, Ccnd2, Nsmce3, Homer3,
Hnrnpab, Anxa11, Setd4, Grik4, Gpc1, Stim2, C18ORF8, Mas1, Camk1d, Vamp2, Bok, Col4a1, Rab3ip, Tmed9, Allc, Nr4a3, Ehd3, Sema3e, Asphd2, Nt5dc3, Slc9a2, Flad1, Zfp277, Uhrf2, Ak5,
Galnt17, Ngf, Zfp706, KIAA0247, Wfikkn2, Pfn1, Nr3c2, Arhgef26, Tnfrsf25, Frzb, Trp73, Gtf3c2, Traip, Elk1, Habp2, St6galnac2, Tgfb2, Clstn2, Thbs3, Acsl4, Raver2, Sfswap, Slc44a5, Cntn1, Pex7,
Mgat4a, Nop58, Ptpra, Ptprg, Slc9a4, Katna1, Ca12, Ezh1, Cdc26, Tomm34, Cpa3, Iyd, Prkag2, Kbtbd2, Foxn2, Zfp609, Rapgef2, Tpst1, Iqcj, Spns2, Ppib, Dlat, Ncor1, Arpc5, Slc39a6,
Septin9, Zhx3, Rbm11, Fgfr1op2, Arpc4, Rps6kl1, Lman2l, Mapk7, Ociad2, Ppfia2, Prss35, Tmem8b, Crim1, Thsd4, Cttn, Qtrt1, Foxg1, Zfc3h1, Commd1, Siral2, Dnajc16, Stc2, Nrp1, Snta1, Lats2,
Gpr161, Dyrk1a, Kctd6, Il1r1, Tsc2, KIAA2022, Arhgef25, Chchd5, Tdo2, Dhx33, Dennd2b, Tead1, Dr1, Fgf13, Lnx1, Ern2, Coq8a, Arhgap39, Foxk1, Pkp2, Ube2g2, Pcdh20, Pmm1, C9ORF3, Mrpl11,
Popdc1, Lct, Pdlim5, Fam13c, Zdhhc23, Ak4, Tnrc6c, Laptm5, Npy2r, Arl15, Psma1, Rchy1, Dars1, Olfml2b, Mfap3, Trps1, ZNF189, Nars2, Chst11, Txnl4b, Itga7, Slc4a7, Igfbp3, Atp6v0a1, Arsb,
Cog4, Orai2, Kpna3, Colgalt1, St7, Tnfaip8l3, Tmem9b, Fermt2, Srsf6, Cyp7b1, Kcnj6, Ensa, Dock4, Crispld1, Fbxo11, Ip6k2, Islr2, Gabra2, Morc3, Kctd4, Crls1, Pcgf6, Rpusd3, Spink8, Gpt2,
Cbl, Me1, Plxna1, Rnft2, Ift46, Neu1, Rerg, Dock10, Nectin3, Mrtfa, Echdc2, Ralgps2, Rabgap1l, Hdac1, Slc25a29, Ubxn4, Rasl11a, Dyrk2, Unc5c, Rps7, Epha7, Laptm4a, Ogfrl1, Sh3bp5, Agap3,
Wfdc2, Anxa7, Gnaq, Pip5k1b, Tns3, Myo5b, Nhsl1, Borcs5, Clock, Ptp4a2, Ankrd46, Iqgap2, Calhm5, Rnf182, Ptov1, Usp12, Fyn, Tada1, Flrt3, Mindy3, Rxfp3, Dnaja4, Gnptab, Dnase1l2, Ipo13,
Zbtb20

Down-regulated or lower (300):
Amy2b, Dennd2c, Dnlz, Cdh7, Ptpn18, Prrx2, Il17rb, Glra2, Pglyrp1, Gpr139, FAM205A, Ntm, Nxph4, Txndc17, Kctd8, Hes3, Slc12a3, Rinl, Tspan32, Dct, Ebf2, Arhgef40, Cit, Hoxc6, Meis2,
Gria4, Yars2, Sdsl, Frs3, Gp1bb, Myot, Grin3a, Adgrg2, Krt26, Ebi3, Pilra, Utrn, Chrna4, Gbx2, Nlrc4, Slc39a14, Gmnn, Aldh1a2, Acap1, Phactr4, Pbx3, Sesn3, Tmtc4, Padi4, Dscam,
Plaat1, Col24a1, Clec11a, Cd180, Gpr153, Fkbp6, Nts, Klhl14, Cngb3, Deptor, Dbp, Fbxo3, Crlf2, Cdkn1a, Selp, Slc10a7, Grm3, Grip2, Erg, Asb9, Lims1, Pigz, Catsper2, Fam20c, Lhfpl3,
Clcn5, F2rl2, Cacna2d2, Rasgrp2, Ttc39a, Vat1l, Hspa13, TAS2R41, Slc18a2, Hjurp, Mab21l1, Hsf4, Slc18a3, Nova1, Lctl, Pkmyt1, Acsbg1, Pip5kl1, Arl10, Gabra3, Itga10, Brca1, Nme5, Rcan2, Pym1,
Trim66, Gipc2, Abhd4, Apc2, Il17rc, Lpin1, Col16a1, Tmem163, Rec8, Gpx5, Alms1, Slc67a1, Catsper3, Ngb, Plcb4, Arhgef15, Wt1, Slc22a2, Tfap2d, Zdhhc22, Cryba2, Ctnna3, Rap2c, Cacna1g, Astn2,
Tbc1d4, Ctf1, Myc, Scg2, Ptgfr, Rnd1, Elmo1, Glra3, Slc25a15, Fign, Slc6a11, Spp1, Iqcf1, Gucy1a1, Sv2c, LGALS9B, Sftpc, Sox17, Ptchd1, Zfp598, Tigd4, Ghrh, Hhatl, Arhgef10l, Septin4,
Wdfy4, Cdhr3, Klhl1, Chrm2, Cyp39a1, Galr1, Hoxb13, Ethe1, Klhl25, Cdh18, Galnt12, Rims3, Hmgb4, Bcl2, Lims2, Evl, Unc45b, Minar1, Fgf23, Uts2, Abca2, Asb15, Traf5, Glra1, Akap12,
Pacsin3, Kcnh8, Tgfb1, Kcnt1, Rnd2, Dtx1, Sorcs1, Nudt4, Cdc42ep3, Lgr5, Lrig1, Tmem65, Angptl3, Lhx5, Atp1b3, Shh, Itih3, Klf7, Olfm2, Cntn5, Noc3l, Slc10a4, Ampd3, Gabrq, Adamts5,
Plcxd2, Mmrn2, Gata3, Lrrc27, Gpsm1, S100a10, Th, Gltp, Prokr2, Gpx3, Rasa4, Abcc12, Cdk18, Coro6, Isl1, Hs6st2, Bmp10, Mapk12, Spag5, Tcf21, Rbms1, Gpr6, Nynrin, Rgs17, Samd11,
Hcn2, Myh14, Prr5l, Samd4, Hlx, Igsf9b, Adamts2, Kazn, Kcnh2, Pacc1, Tshz2, Paip2b, Calcr, Cntn6, Blvra, Calb2, Arhgap36, Rassf4, Tfpi, Isoc1, Mid2, Gal, Grtp1, Aicda, Adora3,
Nfkb2, Cacng4, Cdyl2, Podxl2, Fhod3, Polk, Ankrd34c, Dsg3, Bpi, SERPINB1, Lfng, Scpep1, Esyt1, C3ORF67, Impdh1, Syt2, Prkca, S100b, Tpo, Gpld1, Ret, Crhr1, Grb10, Myo10, Mapk6,
Slc17a6, Sema3a, Whrn, Ppp3r2, Galnt13, Grb7, Gtf2ird1, Ccl17, Adcy7, Adamtsl2, Meox2, Ebf3, P2ry14, Eif2ak1, Slc8a3, Pik3c2b, Shisal2b, Apln, Vat1, Grm8, Oat, Vwa5b2, Vegfb, Lman1l, Syt4

Gene list: Field CA3, stratum pyramidale
